# CHEMBL477445

Organism: Homo sapiens
Source: DSigDB
Evidence: ChEMBL activity

Targets (1):
- ADORA1 (adenosine A1 receptor)
